Organism: Homo sapiens
Source: ChEA3 tissue library, liver
Content: genes co-expressed with the factor in samples of this tissue

Co-expressed genes (300):
GOLGA7, ZCCHC10, ACTR6, PSMG2, UBE2V2, SNRNP27, AK6, COPS4, BCAS2, C1D, ZFAND6, SELENOT, PCMT1, DCTN6, TMEM60, MAGOHB, TXNDC9, TMX1, BLOC1S5, ING3, SMIM30, RBM18, TVP23B, RCHY1, ARLN,
COMMD8, TMEM242, TM2D1, MED31, KYAT3, RNF138, ATP6V1G1, LYPLA1, SUMO1, CNOT7, NDUFA5, DUSP11, COMMD10, NDUFAF4, ADPRM, PIGF, ING2, CEP20, GPN3, SNX3, SLC25A17, CTD-2021K4.1, TSNAX, TRIAP1, TMEM126B,
VPS29, SNX2, PPIL4, CRYZL1, EIF1B, SKP1, ARL14EP, PIGK, MAD2L1BP, JKAMP, LAMTOR3, CNEP1R1, TSG101, KBTBD3, TRAPPC2B, STARD3NL, TTC32, ANAPC10, CCNH, GGPS1, ANAPC13, RABL3, ATG12, ASF1A, SYF2,
CETN3, PPCS, SMIM10L1, MRPL50, BLZF1, TMA16, RLIG1, IER3IP1, SCOC, COQ10B, BET1, ZMYM5, RWDD4, ACTR10, MMADHC, NDUFS4, VTA1, SS18L2, LSM5, CAPZA1, PHOSPHO2, AP3S1, GTF2B, RAB18, PPP2R3C,
C1GALT1C1, MOB4, C2orf76, CHIC2, ATG5, IFT25, POMP, CHCHD7, HARBI1, TMEM9B, MRPL22, NCK1, C9orf85, YTHDF2, SAP18, KGD4, UBA3, CDKN2AIP, ATF1, CHMP5, SF3B6, SARNP, ISCA1, CAAP1, OSER1,
GET1, LZIC, MFF, COPS8, PSMA1, GABARAPL2, TRMT10C, OSTF1, MRPS35, GTF2H1, VDAC3, KATNA1, COQ3, SELENOF, DIMT1, ASNSD1, FAM32A, EIF4E, C18orf32, SFT2D1, MRPS14, STXBP3, PDK3, POLE3, NRBF2,
HDIP1, UNC50, ISCA2, ERGIC2, UQCC4, SDCBP, MRPS18C, TM2D2, MRPL58, SRP19, ARSK, CASP6, DRG1, RAB9A, GTF2A2, CHCHD4, UCHL5, CMPK1, ELP4, DPCD, GIN1, C11orf58, PEX2, SRP9, ATP6V0E1,
ATP6AP2, HNRNPH2, SHLD3, UBE2A, CRIPT, ANKRA2, AMZ2P1, TAF9, TIMM21, SLC66A3, UBE2E2, SSBP1, NEDD1, DPM1, VBP1, THOC7, ATP23, PSMA4, TXNL1, PCNP, MICU2, TMEM216, TRNT1, FASTKD5, LAMTOR5,
SDHAF3, ATP5PB, RSL24D1, TIMM22, ARMC1, RNF7, LEPROTL1, SBDS, HAT1, NDUFB6, PFDN1, TMEM126A, ATP6V1D, ETFRF1, NSMCE3, RNF139, HAUS1, MYCBP, DERA, ZFAND1, MINDY3, TMBIM4, SLC25A53, SELENOK, MED7,
UBE2W, VAMP4, NFU1, ABRACL, TMEM68, ETFA, DAD1, NAE1, ZDHHC6, PCGF6, CNOT8, GOLT1B, RPF1, LYPLAL1, TMEM11, SUCLA2, TMEM70, COMMD3, GNG5, RDH14, VRK2, EXOSC8, PHAX, SLC71A1, UFSP2,
MRPL13, ABHD17B, EEF1AKMT1, GTF2H2C_2, ARL6IP5, VPS26A, COQ2, RAB4A, ARV1, RAB11A, MRPL15, PARK7, GNPDA2, GTF2H5, LSM3, CAMTA1, PLGRKT, RP11-80H18.3, CAPZA2, RPA2, FBXO4, TSEN15, BLOC1S2, BNIP2, FRG1,
TPRKB, SMIM20, MZT1, BNIP1, POC1B, PSMA2, FPGT, EEF1AKMT2, SUB1, GLMN, ZNF830, SDHAF2, PDCD10, VPS37A, TANK, COMMD7, CHMP2B, BRIX1, CISD2, MED10, CYCS, COA8, RPF2, BCAP29, NDUFB3

Transcription factor: THAP1 (THAP domain containing 1)
